Mean corpuscular hemoglobin concentration determination
Homo sapiens, Enrichr library DisGeNET

Set type: genes associated with a disease
Resource: https://www.disgenet.org

Genes (100):
- MARCHF8
- ABO (ABO, alpha 1-3-N-acetylgalactosaminyltransferase and alpha 1-3-galactosyltransferase)
- ADAMTS19 (ADAM metallopeptidase with thrombospondin type 1 motif 19)
- ALDH2 (aldehyde dehydrogenase 2 family member)
- ANAPC10 (anaphase promoting complex subunit 10)
- ANK1 (ankyrin 1)
- ATP2B4 (ATPase plasma membrane Ca2+ transporting 4)
- ATXN2 (ataxin 2)
- AXIN1 (axin 1)
- BCL11A (BCL11 transcription factor A)
- BYSL (bystin like)
- CAPN15 (calpain 15)
- CARMIL1 (capping protein regulator and myosin 1 linker 1)
- CCDC162P (coiled-coil domain containing 162, pseudogene)
- CCND3 (cyclin D3)
- CHURC1-FNTB (CHURC1-FNTB readthrough)
- CIMIP4 (ciliary microtubule inner protein 4)
- COBLL1 (cordon-bleu WH2 repeat protein like 1)
- DENND4A (DENN domain containing 4A)
- DNASE2 (deoxyribonuclease 2, lysosomal)
- EHBP1L1 (EH domain binding protein 1 like 1)
- ELL (elongation factor for RNA polymerase II)
- ERFE (erythroferrone)
- FAM222B (family with sequence similarity 222 member B)
- FAM234A (family with sequence similarity 234 member A)
- FARSA (phenylalanyl-tRNA synthetase subunit alpha)
- FNTB (farnesyltransferase, CAAX box, subunit beta)
- FRS3 (fibroblast growth factor receptor substrate 3)
- GCDH (glutaryl-CoA dehydrogenase)
- GMPR (guanosine monophosphate reductase)
- H2AC6 (H2A clustered histone 6)
- H4C2 (H4 clustered histone 2)
- HACD3 (3-hydroxyacyl-CoA dehydratase 3)
- HBB (hemoglobin subunit beta)
- HBS1L (HBS1 like translational GTPase)
- HECTD4 (HECT domain E3 ubiquitin protein ligase 4)
- HFE (homeostatic iron regulator)
- HK1 (hexokinase 1)
- IKZF1 (IKAROS family zinc finger 1)
- KCNN4 (potassium calcium-activated channel subfamily N member 4)
- LMF2 (lipase maturation factor 2)
- LUC7L (LUC7 like)
- MACF1 (microtubule actin crosslinking factor 1)
- MAN2B1 (mannosidase alpha class 2B member 1)
- MAST1 (microtubule associated serine/threonine kinase 1)
- MAX (MYC associated transcriptional regulator X)
- MED20 (mediator complex subunit 20)
- MIR4432HG (MIR4432 host gene)
- MPST (mercaptopyruvate sulfurtransferase)
- MYB (MYB proto-oncogene, transcription factor)
- MYO9B (myosin IXB)
- NAA25 (N-alpha-acetyltransferase 25, NatB auxiliary subunit)
- NCAPH2 (non-SMC condensin II complex subunit H2)
- NDOR1 (NADPH dependent diflavin oxidoreductase 1)
- NPRL3 (NPR3 like, GATOR1 complex subunit)
- OR10Z1 (olfactory receptor family 10 subfamily Z member 1)
- PFAS (phosphoribosylformylglycinamidine synthase)
- PIEZO1 (piezo type mechanosensitive ion channel component 1 (Er blood group))
- PPP1R16A (protein phosphatase 1 regulatory subunit 16A)
- PRICKLE4 (prickle planar cell polarity protein 4)
- PRKAG2 (protein kinase AMP-activated non-catalytic subunit gamma 2)
- PRKCE (protein kinase C epsilon)
- PTPN11 (protein tyrosine phosphatase non-receptor type 11)
- RCL1 (RNA terminal phosphate cyclase like 1)
- RHCE (Rh blood group CcEe antigens)
- RSRP1 (arginine and serine rich protein 1)
- RTBDN (retbindin)
- SCGN (secretagogin, EF-hand calcium binding protein)
- SCO2 (synthesis of cytochrome C oxidase 2)
- SH2B3 (SH2B adaptor protein 3)
- SLC12A7 (solute carrier family 12 member 7)
- SLC17A1 (solute carrier family 17 member 1)
- SLC17A2 (solute carrier family 17 member 2)
- SLC17A3 (solute carrier family 17 member 3)
- SLC25A37 (solute carrier family 25 member 37)
- SLC40A1 (solute carrier family 40 member 1)
- SMIM1 (small integral membrane protein 1 (Vel blood group))
- SPTA1 (spectrin alpha, erythrocytic 1)
- SPTB (spectrin beta, erythrocytic)
- SWAP70 (switching B cell complex subunit SWAP70)
- SYCE2 (synaptonemal complex central element protein 2)
- TF (transferrin)
- TFEB (transcription factor EB)
- TFR2 (transferrin receptor 2)
- TFRC (transferrin receptor)
- THRB (thyroid hormone receptor beta)
- TMCC2 (transmembrane and coiled-coil domain family 2)
- TMEM79 (transmembrane protein 79)
- TMPRSS6 (transmembrane serine protease 6)
- TNPO1 (transportin 1)
- TRIM10 (tripartite motif containing 10)
- TRIM38 (tripartite motif containing 38)
- TRIM58 (tripartite motif containing 58)
- TST (thiosulfate sulfurtransferase)
- TYMP (thymidine phosphorylase)
- UBE2L3 (ubiquitin conjugating enzyme E2 L3)
- UBTF (upstream binding transcription factor)
- USP49 (ubiquitin specific peptidase 49)
- ZAN (zonadhesin)
- ZNF322 (zinc finger protein 322)
